Prostacyclin signalling through prostacyclin receptor
Homo sapiens, Harmonizome dataset Reactome Pathways 2014

Link: http://www.reactome.org/PathwayBrowser/#/R-HSA-392851
Set type: pathway

Genes (19):
GNAS, GNB1, GNB2, GNB3, GNB4, GNB5, GNG10, GNG11, GNG12, GNG13, GNG2, GNG3, GNG4, GNG5, GNG7, GNG8, GNGT1, GNGT2, PTGIR
